glycogen storage disease Ia
Xenopus laevis, Alliance of Genome Resources disease annotations

A glycogen storage disease I that has material basis in homozygous or compound heterozygous mutation in the G6PC gene, which encodes glucose-6-phosphatase (G6Pase), on chromosome 17q21.

Identifier: DOID:2749
Synonyms: G6PC1-RELATED CONDITION; GLUCOSE-6-PHOSPHATASE DEFICIENCY; GLYCOGEN STORAGE DISEASE DUE TO GLUCOSE-6-PHOSPHATASE DEFICIENCY TYPE IA; glycogen storage disease type 1A; glycogen storage disease type IA; GSD1A
Parent terms: is a autosomal recessive disease; is a glycogen storage disease I
Evidence codes: IEA electronic annotation

Associated genes (6):
- g6pc1.2.L (glucose-6-phosphatase, catalytic subunit 1, gene 2 L homeolog): implicated via orthology, IEA based on G6PC1 (Hsa)
- g6pc1.3.S (glucose-6-phosphatase, catalytic subunit 1, gene 3 S homeolog): implicated via orthology, IEA based on G6PC1 (Hsa)
- g6pc1.L (glucose-6-phosphatase, catalytic subunit 1, gene 1 L homeolog): implicated via orthology, IEA based on G6PC1 (Hsa)
- g6pc1.S (glucose-6-phosphatase, catalytic subunit 1, gene 1 S homeolog): implicated via orthology, IEA based on G6PC1 (Hsa)
- g6pc1.2.S (glucose-6-phosphatase, catalytic subunit 1, gene 2 S homeolog): implicated via orthology, IEA based on G6PC1 (Hsa)
- g6pc1.3.L (glucose-6-phosphatase, catalytic subunit 1, gene 3 L homeolog): implicated via orthology, IEA based on G6PC1 (Hsa)
